Organism: Homo sapiens
Source: miEAA, NPInter mature

microRNAs (10):
- hsa-miR-381-3p
- hsa-miR-1204
- hsa-miR-4281
- hsa-miR-193b-3p
- hsa-miR-132-3p
- hsa-miR-300
- hsa-miR-3185
- hsa-miR-1185-5p
- hsa-miR-493-3p
- hsa-miR-331-3p

microRNA set: GSS
